Organism: Homo sapiens
Source: Harmonizome dataset HMDB Metabolites of Enzymes
Set type: metabolite
Association: protein-metabolite associations by manual literature curation
Measurement: association by literature curation

Genes (34):
- CEL (carboxyl ester lipase)
- CPT1B (carnitine palmitoyltransferase 1B)
- CES1 (carboxylesterase 1)
- CPT1A (carnitine palmitoyltransferase 1A)
- LIPE (lipase E, hormone sensitive type)
- MOGAT2 (monoacylglycerol O-acyltransferase 2)
- MGLL (monoglyceride lipase)
- CD36 (CD36 molecule (CD36 blood group))
- APOA4 (apolipoprotein A4)
- LIPG (lipase G, endothelial type)
- CPT2 (carnitine palmitoyltransferase 2)
- DGAT1 (diacylglycerol O-acyltransferase 1)
- MOGAT3 (monoacylglycerol O-acyltransferase 3)
- PNPLA3 (patatin like domain 3, 1-acylglycerol-3-phosphate O-acyltransferase)
- APOE (apolipoprotein E)
- LIPC (lipase C, hepatic type)
- APOB (apolipoprotein B)
- PLB1 (phospholipase B1)
- APOA5 (apolipoprotein A5)
- MTTP (microsomal triglyceride transfer protein)
- SLC27A1 (solute carrier family 27 member 1)
- PNLIPRP2 (pancreatic lipase related protein 2 (gene/pseudogene))
- MOGAT1 (monoacylglycerol O-acyltransferase 1)
- P4HB (prolyl 4-hydroxylase subunit beta)
- PNLIPRP1 (pancreatic lipase related protein 1)
- DGAT2 (diacylglycerol O-acyltransferase 2)
- CETP (cholesteryl ester transfer protein)
- APOA1 (apolipoprotein A1)
- PNLIP (pancreatic lipase)
- LIPF (lipase F, gastric type)
- APOC3 (apolipoprotein C3)
- PNPLA4 (patatin like domain 4, phospholipase and triacylglycerol lipase)
- LPL (lipoprotein lipase)
- LIPA (lipase A, lysosomal acid type)

Gene set: TG(16:1(9Z)/22:5(4Z,7Z,10Z,13Z,16Z)/22:2(13Z,16Z))
Link: http://www.hmdb.ca/metabolites/HMDB48909
